# alternating hemiplegia of childhood

Organism: Homo sapiens
Source: Alliance of Genome Resources disease annotations
Evidence codes: IAGP association of genotype and phenotype; IEA electronic annotation

A hemiplegia characterized by recurrent episodes of temporary weakness or complete paralysis on one or both sides of the body.

Associated genes (2):
- ATP1A2 (ATPase Na+/K+ transporting subunit alpha 2): implicated, IAGP
- ATP1A3 (ATPase Na+/K+ transporting subunit alpha 3): implicated via orthology, IEA based on Atp1a3 (Mmu) | implicated, IAGP PMID:24431296; IAGP

Identifier: DOID:0050635
Synonyms: AHC; alternating hemiplegia; alternating hemiplegia syndrome
Parent terms: is a hemiplegia
